Disease: mucopolysaccharidosis type VII
Species: Xenopus laevis
Database: Alliance of Genome Resources disease annotations
Description: A mucopolysaccharidosis characterized by a deficiency of the lysosomal enzyme beta-glucuronidase resulting in the inability to degrade glucuronic acid-containing glycosaminoglycans.
Identifier: DOID:12803
Synonyms: beta-glucuronidase deficiency; deficiency of beta-glucuronidase; GUSB Deficiency; GUSB-RELATED DISORDER; MPS7; MPS VII
Parent terms: is a mucopolysaccharidosis
Evidence codes: IEA electronic annotation

Associated genes (2):
- gusb.L (glucuronidase beta L homeolog): implicated via orthology, IEA based on GUSB (Hsa)
- gusb.S (glucuronidase beta S homeolog): implicated via orthology, IEA based on GUSB (Hsa)
